Organism: Homo sapiens
Source: DoRothEA, low-confidence levels D and E
Confidence scale: A (highest, curated) to E (lowest, predicted from motifs or co-expression)

Confidence E, negative mode of regulation (629):
ABCA13, ABHD15, ACBD7, ACSL6, ACSM6, ACTL6B, ADCY5, ADGRA1, ADGRV1, ADIRF, AGAP3, AIF1L, ALK, AMBP, AMBRA1, AMER2, AMER3, AMPD2, AMY2B, ANKAR, ANKLE2, ANKRD6, ANXA10, APC2, APLP1,
ARG2, ARHGAP25, ARHGAP36, ARHGDIG, ARID1A, ARL17B, ARL4A, ARPP21, ASIC1, ASIC2, ASPRV1, ATCAY, ATF7IP2, ATP1A3, ATP2B2, ATP2B3, ATP6V1C2, ATP6V1G2, ATP8A2, AUP1, BBOX1, BBS5, BBX, BCAN, BCAR3,
BEST2, BEX1, BLCAP, BLMH, BMX, BPNT1, BRME1, BROX, BRSK2, BST2, BTNL8, C1GALT1, C6orf15, CA10, CACNA1A, CACNA1B, CACNB3, CACNG2, CACNG3, CACNG6, CACNG7, CADM1, CALN1, CALY, CAMK2A,
CAMK2B, CAMK2N2, CAMKV, CAPZB, CASKIN1, CCDC107, CCDC184, CCDC3, CCDC42, CCDC54, CCDC90B, CCNT2, CCT3, CDH10, CDH22, CDH4, CDIPT, CDK11A, CDK11B, CDK5R2, CDR1, CEBPZOS, CELA3A, CELA3B, CELF3,
CELF4, CELF5, CEND1, CEP162, CERK, CFAP251, CFAP65, CFLAR, CHAT, CHCHD3, CHD5, CHGA, CHGB, CHRNB1, CIMAP2, CKAP5, CKMT1A, CKMT1B, CLIC5, CNDP2, CNN3, CNR2, CNTN2, CNTNAP4, COL18A1,
COL28A1, COQ8A, COX6A2, CPEB1, CPLX2, CPNE1, CPNE6, CPZ, CRB2, CREM, CRIPAK, CRMP1, CRYBB3, CRYBG2, CTBS, CTNNA2, CTNND2, CTSB, CYP11B1, CYP11B2, DAB2IP, DAZAP2, DCAF6, DDIT4L, DDN,
DEFB123, DIAPH1, DIRAS2, DMPK, DNAAF9, DNM1, DOCK3, DOCK6, DPP3, DPY19L2, DPYSL5, DR1, DSE, EEF1A2, EFCAB12, EHF, EHMT1, EIF4E3, ELAVL3, ELAVL4, ELFN2, ENDOD1, ENHO, ENPP7, ENTPD1,
EPB41L2, EPHA1, ESM1, ESR1, ETNPPL, EVC2, EXD2, EXTL1, EYA2, FABP7, FADS2, FAIM2, FAM111A, FAM135B, FAM186B, FAM228A, FBLIM1, FBXL13, FBXL16, FBXL22, FBXL7, FBXW8, FEN1, FGF17, FHL1,
FKTN, FLNA, FOXG1, FPR2, FREM2, FSIP2, FSTL5, FUT6, FUT9, FYCO1, GAB3, GABBR2, GABRA1, GABRA3, GABRA5, GABRA6, GABRE, GABRG1, GABRG2, GAD2, GALR1, GAP43, GARNL3, GFAP, GLB1L3,
GLRA2, GMDS, GNAL, GNG10, GNG3, GNG4, GOLGA6L10, GOLGA6L4, GOLGA6L9, GPR158, GPR33, GPX8, GRAMD2B, GRAMD4, GREB1, GREB1L, GRIA2, GRIN1, GRIN2B, GRM4, GRM7, HAVCR1, HCN2, HDAC9, HDIP1,
HEPACAM, HEPACAM2, HERC2, HERC5, HFE, HK1, HMSD, HNF1B, HPCA, HPCAL4, HPGD, HRCT1, HRH3, HS6ST3, HSD3B7, HTR5A, HTRA2, HYI, IDS, IGFBP2, IGSF22, IL23R, ILK, INA, INSL4,
IQSEC3, IRF1, IRF2BPL, ITFG1, ITGB3, ITSN2, IZUMO1, JPH3, JPH4, JSRP1, KCNA4, KCNAB1, KCNC1, KCNH2, KCNJ10, KCNJ9, KCNQ2, KDM2A, KDM4C, KDM5D, KIAA1217, KIF13A, KIF18B, KIF1A, KIF5A,
KLHL41, KLHL6, KLK5, KNDC1, KRT18, KRT80, KRTAP4-1, KRTAP4-7, KRTAP4-9, L3MBTL1, LARP7, LAX1, LCE1F, LCK, LCN10, LCN2, LGI3, LHFPL4, LIG1, LIMA1, LIMCH1, LIPG, LMO1, LMO3, LMX1A,
LPIN1, LRRC8C, LRSAM1, LYPD5, M6PR, MAGED4, MAGED4B, MAP3K4, MAP7D2, MAPK8IP2, MAPRE3, MAPT, MARCHF4, MARS1, MAST1, MAU2, MB, MCAM, MCCC2, MCF2L2, METAP1, METTL16, MGAT5B, MGST1, MIA2,
MIR9-1HG, MLLT6, MMD2, MMS19, MOBP, MPC2, MRC2, MT3, MTA1, MTA3, MTURN, MUC21, MYL2, MYT1, MYT1L, N4BP2L2, NBEAL2, NCAN, NEFL, NEFM, NEUROD1, NEUROD6, NFATC2, NFIL3, NGB,
NHS, NINJ1, NISCH, NKAIN1, NLRC5, NLRP5, NMD3, NMNAT3, NNAT, NONO, NPAS3, NPDC1, NPHP1, NR4A2, NRSN1, NUP210L, OGDH, OLFM3, OLIG1, OLIG2, OPALIN, OPRPN, OR1E2, OR9I1, ORMDL3,
OSBPL10, PABPC1L, PACSIN1, PAK5, PARP1, PARVG, PCDHB1, PCSK1N, PDE11A, PDE4D, PDE4DIP, PDYN, PDZD7, PELI3, PFAS, PFKP, PGAP3, PGM3, PHF11, PHRF1, PHTF2, PHYHIPL, PIANP, PIGG, PIP4K2B,
PIWIL1, PKHD1L1, PKM, PKNOX1, PLCH1, PLEKHA4, PLEKHB1, PLIN2, PLP1, PLPPR1, PLSCR2, PLXND1, PMPCA, PNMA5, PNMA8A, POLR2L, POU3F3, PPFIA1, PPP1R3B, PPP2R2C, PPP2R5D, PRKCG, PRKCH, PROP1, PRR18,
PRR36, PRRC2B, PRSS38, PSD, PSMB5, PTPN23, PTPRB, PTPRN, PUM2, PVALB, PYCR1, RAB3A, RABGAP1L, RABGGTA, RALYL, RASGRF1, RASGRP4, RBFOX1, RBFOX3, RBM47, RCAN1, RDM1, REEP2, RGS7, RHBDD2,
RHOT2, RHOV, RIMS1, RIMS2, RNASET2, RPH3A, RPL26L1, RPS6KC1, RTN4IP1, RUNDC3A, RXRA, SACS, SCAF11, SCAMP5, SCG3, SCN1A, SCN7A, SEC14L6, SEC24D, SEC62, SEPHS1, SEPTIN3, SERPINA12, SEZ6, SEZ6L,
SF3B5, SGSH, SH3GL2, SHISA7, SLC10A4, SLC12A5, SLC12A6, SLC14A1, SLC1A2, SLC22A10, SLC22A17, SLC24A2, SLC25A19, SLC2A2, SLC32A1, SLC38A8, SLC5A12, SLC6A17, SLC7A14, SLC8A2, SLCO1A2, SMPD3, SNAP25, SNAP91, SNCA,
SNCB, SNX17, SOWAHA, SOX30, SP1, SPAG11A, SPDYA, SPOCK3, SPRR1B, SPTBN1, SPTBN4, SPTLC3, SRP9, SRRM4, ST3GAL4, ST6GALNAC6, ST8SIA3, STK17A, STMN2, STMN4, STX11, STX17, STXBP3, STXBP5L, SUGP1,
SULT4A1, SVOP, SYCE1L, SYNGR3, SYNPR, SYP, SYT1, SYT13, SYT14, SYT5, SYTL4, TAGLN3, TAS2R3, TBC1D22A, TBL1X, TCEAL6, TDG, TEX2, TJP2, TLCD3B, TLK1, TMCO2, TMEM130, TMEM145, TMEM150C,
TMEM151A, TMEM151B, TMEM179, TMEM196, TMEM235, TMEM59L, TMEM62, TMSB15A, TNR, TPRA1, TRAF1, TRAF3IP3, TRAPPC3, TRAPPC9, TRIL, TRPV6, TSACC, TSNAXIP1, TSPAN4, TTBK1, TTYH1, TUBB4A, TUBB8, TUNAR, TZMP1,
UCN3, UCP2, UNC13A, UNC13C, UNC79, UNC80, USP45, VSTM2A, VSTM2B, WDR97, WNT5A, WSCD1, XKR7, YARS1, ZBTB8A, ZBTB8B, ZDHHC22, ZFAT, ZFR2, ZFX, ZIC2, ZIC4, ZNF100, ZNF124, ZNF431,
ZNF675, ZNF680, ZNF721, ZNF85

Transcription factor: SCRT1 (scratch family transcriptional repressor 1)
